Organism: Mus musculus
Source: miEAA, GO Annotations indirect mature

microRNAs (14):
mmu-miR-103-3p mmu-miR-128-3p mmu-miR-137-3p mmu-miR-149-5p mmu-miR-15a-5p mmu-miR-17-5p mmu-miR-223-3p mmu-miR-24-3p mmu-miR-301b-3p mmu-miR-34b-5p mmu-miR-425-5p mmu-miR-541-5p mmu-miR-758-3p mmu-miR-9-5p

microRNA set: glutamate secretion, neurotransmission (GO:0061535)
